# miR-133a-3p.2/133b

Organism: Homo sapiens
Source: TargetScan Human 7.2
Method: predicted from conserved seed matches in 3' UTRs; 8mer sites are usually the strongest, then 7mer-m8 and 7mer-A1

Predicted targets whose best site is 7mer-a1 (263):
AAK1, ABCC1, ABCG4, ACTR1A, ADAMTS5, ADARB2, ADCY5, ADGRL1, AIF1L, AK2, ANAPC1, ANK2, AP1AR, AP2M1, ARHGAP24, ARHGAP39, ARL3, ARPC5, ARX, ATP2A2, ATRX, B3GNT2, B3GNT9, BHLHE41, BMAL2,
BNC2, BTBD10, C1QL1, C2orf69, CACNA1B, CAMK1D, CCN2, CCNT1, CDCA8, CDK5R1, CERS2, CGGBP1, CHD2, CHRM3, CILK1, CKAP4, CNKSR2, CNNM2, COL1A1, COL25A1, CPLX2, CSRNP1, CTSV, CUX2, DBNL,
DCUN1D4, DDX3X, DDX3Y, DMXL1, DNAJC3, DSTYK, DUSP7, DYNC1LI2, E2F7, EEF1A1, EEIG2, EFNA4, EIF3J, ELMO1, ENPP6, EPHB4, EPOP, ESRRG, ESYT1, ESYT2, EYA1, EYA4, FAF2, FAM13A, FAM199X,
FARP1, FBN1, FBN2, FOXG1, FOXK2, FOXN3, FOXP1, FSCN1, FST, GABBR2, GALNT16, GCLC, GDF11, GDI1, GID8, GIGYF1, GMEB1, GRIA2, GRM7, HECW1, HHIP, HIVEP2, HLF, HLTF, HMGXB3,
HOXA10-HOXA9, HOXA9, HOXD1, HS3ST5, ID4, IDH1, IMPG1, INSR, IQGAP2, ITPRIPL2, KCNJ12, KCTD16, KIAA0232, KIAA1549, KIF21A, KLF7, KLHL2, KMT2C, LEPROTL1, LETMD1, LIN28B, LIN7A, LIN7C, LRRC2, LTBP1,
LZTS2, LZTS3, MAEA, MAFG, MAN1A2, MECP2, MFSD6, MIER3, MIGA1, MMGT1, MRFAP1, MRGBP, MRTFB, MTX3, MYO9B, NCAM2, NELL2, NFIA, NFIB, NHSL3, NLGN2, NMT1, NR6A1, NUS1, NWD2,
ORAI2, OTUD4, PANK3, PARD6G, PARVA, PCDH17, PCSK5, PCSK6, PDE10A, PDE7A, PDIK1L, PDK3, PHTF2, PITPNM3, PKNOX1, PPM1H, PPP2R2D, PPP2R5E, PPP6R3, PRDM1, PROX1, PSD3, PTMA, PTPA, PTPRT,
PWWP2B, RAB27B, RAB30, RAB5C, RBMS1, RFX6, RHOA, RPAP2, RWDD2A, SCN1A, SCOC, SDC2, SESN3, SGSM1, SH3PXD2B, SIRT1, SIX5, SLC25A36, SLC25A39, SLC25A51, SLC27A4, SLC30A3, SLC30A5, SLC33A1, SMARCA2,
SMIM14, SMPD4, SORBS3, SP1, SPOPL, SPRY4, SPTBN1, SPTLC2, SPTSSA, SPTY2D1, SRGAP3, SRP19, SRSF10, STARD13, STIMATE, SYAP1, SYT9, TAFA5, TASOR, TBL1X, TEAD1, TENT4B, TFG, TGFB2, TGOLN2,
TMEM158, TMEM200B, TMEM33, TMEM87B, TNFRSF10B, TNRC6B, TOB2, TPD52, TRAF3, TRAF3IP2, TRIM55, TYRO3, UBE2Z, UNC80, UNKL, USH1G, USP38, VAMP3, VEGFC, VPS13B, VPS4B, VTI1B, WDTC1, WNT4, WTAP,
XPO1, YIPF4, ZBTB10, ZBTB14, ZBTB20, ZBTB38, ZBTB4, ZHX1, ZNF217, ZNF322, ZNF395, ZNF664, ZNRF3

Predicted targets whose best site is 7mer-m8 (199):
ABCD2 ABL2 ADCY6 ADCYAP1 AGRP AKAP9 AL117190.3 ALDH5A1 AMD1 ANKRD46 ANKRD52 ARHGAP12 ARHGAP9 ARHGDIA ASB1 ASH1L ATP6AP2 BAZ2A BCL2L1 BCORL1 CACUL1 CALM1 CAPN5 CASC3 CCDC117
CD47 CDIP1 CDK13 CDK8 CELF1 CEP85L CHD3 CNNM4 CNOT1 CNTNAP1 CORO1C CRK CSNK1G3 CTBP2 CUL4B CYLD DAPK2 DCP1A DESI1 DIAPH2 DLG2 DLGAP3 DNAAF9 DNAJB1 DOT1L
DSN1 DUSP1 EGFR ELF2 ELP5 ENPEP ENSG00000204422 ENSG00000250424 ENTPD7 EPS15 ERMP1 FAM193B FAM43B FBXW11 FGFR1 FOSL2 FOXP4 FRS2 FURIN GDI2 GDNF HAPLN1 HIC2 HSPA13 IGF1R
IL6ST JAZF1 JDP2 KCND3 KCNK7 KCTD15 KDM2A KIRREL1 KLHL42 KLHL9 KPNA6 LAMB3 LDOC1 LRRC7 LUZP1 MAML3 MAP3K3 MCL1 MECOM MEIS1 MEIS2 MID2 MPPED1 MTCL2 NCAN
NCKAP5L NELFA NFAT5 NFYA NIPA2 NKD1 NRG3 NRIP3 NTNG1 ORC4 OTUD7B PAN3 PAOX PCDH1 PFKFB3 PFN2 PIK3C2A PITPNB PITPNM2 PLCL2 PLEKHA8 POLH POU4F1 PPFIA2 PPP1R9B
PRDM6 PRELID3B PREX1 PRMT6 PSEN1 PTPN22 PTPRD PURB QKI RAB11FIP4 RARB RBM23 RBPJ RCE1 RFC1 RPL17-C18orf32 RRP15 RTN4RL1 SACM1L SCN2B SEPHS2 SESN1 SETD6 SF3B4 SGK1
SLC35F5 SLC41A1 SLC68A1 SLC7A2 SLC7A8 SLC8A1 SLC8A2 SMC2 SNX15 SNX30 SOBP SOCS2 SRPK1 STX5 SUPT16H SVOP SYNPO2L SYNRG SYT1 TBPL1 TCF7 TENT5C TFE3 TGFBR1 TK2
TM9SF3 TMEM167A TMOD3 TOR2A TPM4 TRIM56 TXLNA UBE2K UBE2Q1 UCK2 UNK VAMP2 VAPB VIRMA XXYLT1 YPEL2 ZBTB16 ZC3H7A ZC3HAV1 ZNF354B ZNF385A ZNF436 ZNF710 ZNF740

Predicted targets whose best site is 8mer (249):
SGMS2, CRTAM, CDYL2, BAMBI, SFMBT2, PPP2CB, SIMC1, SHISA5, ANKRD28, EDEM1, MRC2, ENC1, TENM1, FBXL19, SAMD5, PDE1C, LOXL4, PRDM16, FLVCR1, IFIT2, C12orf43, XPO4, RLN2, GZF1, PAWR,
STXBP6, SYT2, KLHL11, MRPL44, NUP160, GXYLT1, ARRB1, BTBD3, GPM6A, PML, PFAS, AFTPH, GBA2, GNB4, TNIK, GABARAPL1, TRIM44, ZNF354A, KCTD20, AFAP1, UBXN7, HS2ST1, EIF4A1, ZBTB7B, POU6F2,
FHIP2A, MACO1, NAA40, LGALS8, PLEKHA3, AOX1, NUP153, CYRIA, EPHA7, NDRG1, RUNX1T1, LDLRAP1, KCNA6, BICC1, ELFN1, DDX19B, ZBTB35, CSTF2, MARF1, C11orf58, KIF3C, ARFIP2, TSPAN18, BNIP3L, PTPRK,
SLC4A8, STOM, GRID2, ST8SIA3, B3GALNT1, SLC6A1, LHX5, LASP1, MINAR1, FOXC1, USP6, DOLPP1, MMP14, RIMS1, CELF5, SLC50A1, TTYH3, ISCA2, ENPP5, SEC61B, PEX5L, TMEM170B, SGPP1, PRRT2, VAT1,
EMP2, PPFIA3, BCL2L2, GABPB2, VKORC1, AP1B1, SFT2D3, MAP3K2, MSN, TLCD3A, VPS54, MLXIP, CPNE3, MED12L, GLRA2, PRKCB, CMTM6, SLC30A7, THRAP3, PIP4K2B, ANKRD12, AP4E1, SV2A, MTMR4, CLTA,
CCDC144A, RFX3, CCDC30, ACAT2, SOX4, ATOX1, PAX7, UBFD1, PTBP2, HOXB5, CREB5, WIPF2, CELF6, EXD2, ZIC3, RIC1, SLC6A6, YES1, DCLRE1A, CAP1, CCNDBP1, SGTB, FBXL2, PHF24, ZNF280C,
CAPN15, WASF2, SLC26A2, PDE8B, PRPF38A, RAPH1, NEBL, FAM117B, TTPAL, GABRB1, LPIN2, PEAK1, TRAM2, LPGAT1, WDR59, PTBP1, TG, USP32, PRKAB1, ANKRD44, FOXP2, CETN3, TFAP2D, DCBLD1, FOXQ1,
ZC3H14, CNN2, SLC39A1, RFFL, BBOF1, TMEM121B, ELAVL1, TAOK1, NAGS, WIPI2, GARNL3, ZNF362, NIPA1, TUBB1, EEF1AKMT3, PTPRZ1, SH3GL2, GCH1, RAP2C, MAP7, FGF1, MYH9, MYRF, FOXL2, THUMPD3,
MLLT3, GPR173, SLC4A1, SFXN5, HSPA4L, MTCL3, CMPK1, SPRN, SNRK, RB1CC1, TAGLN2, TENT5A, GRM5, LHX9, SFXN2, UBA2, MED8, MAML1, PIKFYVE, KLHDC10, RBMXL1, LHFPL6, ADRA2B, ZHX3, THNSL1,
MMP15, CEP128, ETF1, PTBP3, SUMO1, ELF3, LANCL2, SMARCD1, ZC3H11A, SP3, TIMM17A, TTC31, SF3B1, PPP2CA, FTL, COL8A1, RBMX, DELE1, ENSG00000267618, TET3, CLCN6, UNC13A, RAVER1, TRHDE
